# IRX4 (iroquois homeobox 4)

Organism: Homo sapiens
Source: ChEA3 tissue library, liver
Content: genes co-expressed with the factor in samples of this tissue

Co-expressed genes (300):
UNCX, HOXA11, HOXA10, ADAMTS18, RAX, SLC7A11, LBX1, CHML, IQGAP1, ELAPOR2, BHLHE23, CEP55, OLIG2, NPTX1, TLL1, AKAP12, EN2, MMRN1, SPDL1, R3HDM2P1, TNPO1, FOXE1, HOXA9, PTPN14, CCDC140,
APLN, PAX3, CRIM1, HMX3, DIAPH3, PNMA2, GATA2, HOXA5, HOXD8, LAMA4, ICE1, TRIP13, SP9, HOXD11, PRC1, KIF20A, MYOF, SNAPC1, NEUROG2, HSPD1P16, ANLN, KIF5B, NKX3-2, KIF26A, EIF1P4,
FOCAD, ODAD2, CTC-295J13.3, FAT2, NUP205, GLCE, KIF23, TXNDC5, PLLP, CSE1L, RNF182, SET, LIMA1, AC016717.1, CTD-2228K2.2, TRIO, EPB41L3, DNAH11, HOXD3, OR2Z1, CRYBG3, TEAD1, HNRNPR, RP11-382A20.3, WNT10B,
SLC6A6, TMPOP1, ULBP1, HUWE1, GALNT1, CSDE1, CCN5, OR13K1P, IPO7, RP11-331F4.4, TBX1, GTF3C4, CKAP5, MECOM, CH17-296N19.1, SLC32A1, BEGAIN, LRP8, TINAGL1, KCNJ18, SCRN1, EBF2, MN1, PLOD2, RP1-99E18.2,
SPINK5, EEF2, SMS, RPS20P31, EPRS1, SLC38A1, SINHCAF, SWAP70, NYAP2, EEF1A1, EEF1A2, FOLR1, KDM1A, SPINK13, NCR3LG1, GBX2, SF3B3, SLC25A24, KLRF2, NUP160, FOXN1, AHRR, ADGRG6, TASOR, FLNA,
IGF2BP3, HNRNPA1P38, NCAPD2, KIAA1549, TNPO1P3, PASD1, BCOR, RP11-451F20.1, RRM1, SERPINB2, NKX6-1, PRR11, POLA1, NXN, RACGAP1, MGA, NUDCD1, SLC7A5, CAPRIN1, DCHS1, ZWILCH, RP1-258N20.3, RP11-317B17.4, NPM1, NKX2-4,
NCAPG2, HOXA6, TUBB6, HOXC11, PFKM, TP53BP1, FEZF1, RFWD3, RPL7A, FOXL2, CENPI, RPL6, RPSA, LRFN4, MEST, NRIP3, DYNC1H1, CAV1, TTF2, ZDBF2, ECT2, CTNNA1, AC138647.1, SLK, OR51B4,
SPMAP2, EXOC6B, MYO10, NUP93, RP11-622C24.1, ESYT2, DEPDC1, OR51B2, CCDC166, FTSJ1, RLIM, TEX36, EDN1, RGS20, MTRNR2L4, CRTC3, CAMSAP1, RPLP0, MESTP3, LUZP1, OR5P3, SNX25, NECAP1P1, HORMAD1, E2F7,
CEP170, BACE2, GLP2R, CAVIN1, ZNF286A, EIF2S3, RPL7P3, RIC1, CCT5, CIP2A, KDM5B, SPIN1, CNTNAP3, CD55, FOXC1, OR5P1P, RP11-87O11.1, EGFL7, PRKCI, MCM2, DYNC2H1, DDHD2, OSBPL10, RBM20, PFN2,
EIF4H, PAM, CDCA2, HNRNPK, CBX5, CBL, EPAS1, LHX4, SH3GL2, SHCBP1, RP11-57K17.1, RAB8B, CHEK1, CENPA, KNSTRN, MYO5A, ARHGAP11A, PODXL, CTNNAL1, ABL1, DLX4, RP11-93M12.1, TPX2, ASPM, RP11-472G23.3,
BUB1B, KIF14, PAX6, SMC1A, HOXD10, EIF4B, IRS4, TMEM158, ART1, ANKRD33B, RIMKLB, GPSM2, CCT8, ERCC6L, FOXL2NB, AHNAK, HOXA7, IMPDH1, OR51M1, RP11-298A10.2, NKD2, KCNJ12, FLNB, ARHGEF10, EPHA8,
NPM1P9, SMC3, SMCHD1, HCN2, RC3H2, ALPI, SACS, SLC16A6, AC243687.1, ABCA3, BCAT1, CENPF, RP6-24A23.6, EGFR, CEP85L, PKN3, TICRR, FANCI, PCDH10, PIEZO1, RP11-720N19.1, NSD1, DMRTA2, CLPTM1L, NUP133
